Organism: Homo sapiens
Source: MSigDB 2026.2.Hs, Human Phenotype Ontology

Members (28):
ABCD1, HLA-DQA1, BAG3, PRDX1, GRM7, MTHFD1, MMAA, AIRE, HLA-DQB1, MMACHC, TCN2, MMUT, MMAB, LMBRD1, MMADHC, AMN, RNF13, GUCY2C, CASP10, FAS, CCND1, ABCD4, CUBN, CBLIF, FASLG,
MTR, SLC19A1, MTRR

Gene list: HP_ABNORMAL_VITAMIN_B12_CONCENTRATION
Abnormal vitamin B12 concentration. The concentration of vitamin B12 (or one of its metabolites) in the blood circulation is outside the limits of normal. []
Exact source: HP:0004341
